Organism: Homo sapiens
Source: Harmonizome dataset GeneRIF Biological Term Annotations
Set type: biological term
Association: gene-biological term associations from literature-supported statements describing functions of genes
Measurement: association by literature curation

Genes (74):
- ADAR (adenosine deaminase RNA specific)
- APP (amyloid beta precursor protein)
- ATF3 (activating transcription factor 3)
- BCL2 (BCL2 apoptosis regulator)
- BECN1 (beclin 1)
- CASP8 (caspase 8)
- CCND1 (cyclin D1)
- CDK1 (cyclin dependent kinase 1)
- CSNK1A1 (casein kinase 1 alpha 1)
- DDIT4 (DNA damage inducible transcript 4)
- DHX9 (DExH-box helicase 9)
- DICER1 (dicer 1, ribonuclease III)
- DNAJB1 (DnaJ heat shock protein family (Hsp40) member B1)
- DUS2 (dihydrouridine synthase 2)
- EIF2A (eukaryotic translation initiation factor 2A)
- EIF2AK2 (eukaryotic translation initiation factor 2 alpha kinase 2)
- EIF2AK3 (eukaryotic translation initiation factor 2 alpha kinase 3)
- EIF2S1 (eukaryotic translation initiation factor 2 subunit alpha)
- ELAVL1 (ELAV like RNA binding protein 1)
- ENPP2 (ectonucleotide pyrophosphatase/phosphodiesterase 2)
- FADD (Fas associated via death domain)
- FANCC (FA complementation group C)
- FUT3 (fucosyltransferase 3 (Lewis blood group))
- FUT5 (fucosyltransferase 5)
- FUT6 (fucosyltransferase 6)
- GSK3A (glycogen synthase kinase 3 alpha)
- GSN (gelsolin)
- HCK (HCK proto-oncogene, Src family tyrosine kinase)
- HSP90B1 (heat shock protein 90 beta family member 1)
- IFI44 (interferon induced protein 44)
- IFIH1 (interferon induced with helicase C domain 1)
- IFNA2 (interferon alpha 2)
- IFNG (interferon gamma)
- IFNL1 (interferon lambda 1)
- IFNL3 (interferon lambda 3)
- IL10 (interleukin 10)
- IL6 (interleukin 6)
- ILF2 (interleukin enhancer binding factor 2)
- ILF3 (interleukin enhancer binding factor 3)
- IRF3 (interferon regulatory factor 3)
- IRS1 (insulin receptor substrate 1)
- IRS2 (insulin receptor substrate 2)
- ISG15 (ISG15 ubiquitin like modifier)
- LPAR3 (lysophosphatidic acid receptor 3)
- MAP3K5 (mitogen-activated protein kinase kinase kinase 5)
- MAVS (mitochondrial antiviral signaling protein)
- MX1 (MX dynamin like GTPase 1)
- NCK1 (NCK adaptor protein 1)
- NFKB1 (nuclear factor kappa B subunit 1)
- NPM1 (nucleophosmin 1)
- OAS1 (2'-5'-oligoadenylate synthetase 1)
- PKLR (pyruvate kinase L/R)
- PPP1CA (protein phosphatase 1 catalytic subunit alpha)
- PPP1R15A (protein phosphatase 1 regulatory subunit 15A)
- PPP2R5A (protein phosphatase 2 regulatory subunit B'alpha)
- PRKRA (protein activator of interferon induced protein kinase EIF2AK2)
- PTPA (protein phosphatase 2 phosphatase activator)
- RIGI (RNA sensor RIG-I)
- RNASEL (ribonuclease L)
- RPS6KA4 (ribosomal protein S6 kinase A4)
- RSAD2 (radical S-adenosyl methionine domain containing 2)
- SP1 (Sp1 transcription factor)
- SP3 (Sp3 transcription factor)
- STAT3 (signal transducer and activator of transcription 3)
- STAU1 (staufen double-stranded RNA binding protein 1)
- SUMO1 (small ubiquitin like modifier 1)
- TARBP2 (TARBP2 subunit of RISC loading complex)
- TICAM1 (TIR domain containing adaptor molecule 1)
- TLR2 (toll like receptor 2)
- TLR3 (toll like receptor 3)
- TNF (tumor necrosis factor)
- TP53 (tumor protein p53)
- TPT1 (tumor protein, translationally-controlled 1)
- VTRNA2-1 (vault RNA 2-1)

Set: pkr
